# alphav-beta3 integrin-HMGB1 complex

Organism: Sus scrofa
Source: Gene Ontology annotations
Aspect: cellular component
Evidence codes: IEA electronic annotation

A protein complex that consists of an alphav-beta3 integrin complex bound to high mobility group box 1 protein.

Genes annotated directly (2):
- ITGAV (integrin subunit alpha V): part of, IEA
- ITGB3 (integrin subunit beta 3): part of, IEA

Identifier: GO:0035868
Synonyms: alphav-beta3 integrin-high mobility group box 1 complex
Parent terms: is a plasma membrane protein complex
